Organism: Homo sapiens
Source: Harmonizome dataset GO Biological Process Annotations 2023
Set type: biological process
Association: gene-biological process associations from curated gene annotations
Measurement: association by literature curation

Genes (8):
- ATPAF1 (ATP synthase mitochondrial F1 complex assembly factor 1)
- ATPAF2 (ATP synthase mitochondrial F1 complex assembly factor 2)
- ATP5F1D (ATP synthase F1 subunit delta)
- OXA1L (OXA1L mitochondrial inner membrane insertase)
- FMC1 (formation of mitochondrial complex V assembly factor 1)
- TMEM242 (transmembrane protein 242)
- ATP23 (ATP23 metallopeptidase and ATP synthase assembly factor homolog)
- TMEM70 (transmembrane protein 70)

Gene list: proton-transporting ATP synthase complex assembly
The aggregation, arrangement and bonding together of a proton-transporting ATP synthase (also known as F-type ATPase), a two-sector ATPase found in the inner membrane of mitochondria and chloroplasts, and in bacterial plasma membranes. (Gene Ontology, GO_0043461)
Link: http://amigo.geneontology.org/amigo/term/GO_0043461
